# miao

Organism: Homo sapiens
Source: Harmonizome dataset GeneRIF Biological Term Annotations
Set type: biological term
Association: gene-biological term associations from literature-supported statements describing functions of genes
Measurement: association by literature curation

Genes (7):
HBB, HLA-A, HLA-B, HLA-DPB1, HLA-DQB1, HLA-DRB1, TNF
